# FBXO18

Organism: Homo sapiens
Source: miEAA, miRTarBase mature

microRNAs (10):
hsa-miR-3606-3p hsa-miR-361-3p hsa-miR-877-3p hsa-miR-6729-3p hsa-miR-513a-3p hsa-miR-513c-3p hsa-miR-4286 hsa-miR-374a-3p hsa-miR-124-3p hsa-miR-3133
